Set: GOBP_NEGATIVE_REGULATION_OF_CILIUM_ASSEMBLY
Species: Homo sapiens
Database: MSigDB 2026.2.Hs, GO biological process
Description: negative regulation of cilium assembly
Exact source: GO:1902018

Members (26):
- AKT1 (AKT serine/threonine kinase 1)
- CCP110 (centriolar coiled-coil protein 110)
- CDK10 (cyclin dependent kinase 10)
- CEP128 (centrosomal protein 128)
- CEP97 (centrosomal protein 97)
- EVI5L (ecotropic viral integration site 5 like)
- GDI2 (GDP dissociation inhibitor 2)
- KATNIP (katanin interacting protein)
- KIF24 (kinesin family member 24)
- LIMA1 (LIM domain and actin binding 1)
- LIMK2 (LIM domain kinase 2)
- LPAR1 (lysophosphatidic acid receptor 1)
- LRRK2 (leucine rich repeat kinase 2)
- LUZP1 (leucine zipper protein 1)
- MAP4 (microtubule associated protein 4)
- MARCHF7 (membrane associated ring-CH-type finger 7)
- MPHOSPH9 (M-phase phosphoprotein 9)
- ODF2L (outer dense fiber of sperm tails 2 like)
- RAB10 (RAB10, member RAS oncogene family)
- TBC1D30 (TBC1 domain family member 30)
- TBC1D7 (TBC1 domain family member 7)
- TCHP (trichoplein keratin filament binding)
- TESK1 (testis associated actin remodelling kinase 1)
- TRIM32 (tripartite motif containing 32)
- WDR44 (WD repeat domain 44)
- YAP1 (Yes1 associated transcriptional regulator)
